Relations of Homo sapiens GPR27 in MSigDB transcription factor motif sets, through Pathway Commons

GPR27 has its expression controlled by DDIT3; MEF2A; NKX2-1; PAX8; POU2F1.